Cucumber mosaic virus (strain FNY): curated Gene Ontology annotations
Source: UniProt-GOA
Evidence codes: ISS sequence or structural similarity

host cell nucleus (cellular component, GO:0042025)
- ORF2b (Suppressor of silencing 2b): located in, ISS
